# regulation of cell population proliferation (GO:0042127)

Organism: Homo sapiens
Source: miEAA, GO Annotations indirect mature

microRNAs (1245):
hsa-miR-6499-5p, hsa-miR-222-3p, hsa-miR-4500, hsa-miR-21-3p, hsa-miR-1276, hsa-miR-4727-5p, hsa-miR-4722-3p, hsa-miR-548a-5p, hsa-miR-3191-3p, hsa-miR-4436b-3p, hsa-miR-5579-5p, hsa-miR-449c-5p, hsa-miR-3174, hsa-miR-302a-5p, hsa-miR-29b-1-5p, hsa-miR-3661, hsa-miR-3622b-3p, hsa-miR-1827, hsa-miR-618, hsa-miR-583, hsa-miR-6764-3p, hsa-miR-548ae-5p, hsa-miR-27a-3p, hsa-miR-606, hsa-miR-6820-3p,
hsa-miR-5189-5p, hsa-miR-126-3p, hsa-miR-5197-5p, hsa-miR-6881-3p, hsa-miR-548az-5p, hsa-miR-1291, hsa-miR-7849-3p, hsa-miR-325, hsa-miR-6777-3p, hsa-miR-1270, hsa-miR-328-3p, hsa-miR-374a-5p, hsa-miR-3133, hsa-miR-3180, hsa-miR-4691-5p, hsa-miR-6867-5p, hsa-miR-33a-5p, hsa-miR-4733-3p, hsa-miR-3619-5p, hsa-miR-149-5p, hsa-miR-5580-3p, hsa-miR-610, hsa-miR-548u, hsa-miR-5186, hsa-miR-510-3p,
hsa-miR-4652-5p, hsa-miR-509-3p, hsa-miR-518a-5p, hsa-miR-202-5p, hsa-miR-2117, hsa-miR-648, hsa-miR-4275, hsa-miR-328-5p, hsa-miR-582-5p, hsa-miR-1268b, hsa-miR-591, hsa-miR-3928-5p, hsa-miR-10a-3p, hsa-miR-629-3p, hsa-miR-15a-5p, hsa-miR-4292, hsa-miR-4803, hsa-miR-4516, hsa-miR-548ay-5p, hsa-miR-3923, hsa-miR-6836-5p, hsa-miR-3652, hsa-miR-5585-5p, hsa-miR-4661-3p, hsa-miR-4707-5p,
hsa-miR-548bb-5p, hsa-miR-6866-5p, hsa-miR-143-3p, hsa-miR-6812-5p, hsa-miR-374b-5p, hsa-miR-140-5p, hsa-miR-6791-5p, hsa-miR-6729-3p, hsa-miR-548v, hsa-miR-1275, hsa-miR-6733-5p, hsa-miR-4738-5p, hsa-miR-6838-5p, hsa-miR-219a-2-3p, hsa-miR-8080, hsa-miR-409-3p, hsa-miR-766-3p, hsa-miR-550a-5p, hsa-miR-2116-3p, hsa-miR-4673, hsa-miR-4664-5p, hsa-miR-24-3p, hsa-miR-4670-3p, hsa-miR-6797-5p, hsa-miR-342-5p,
hsa-miR-6088, hsa-miR-1231, hsa-miR-7108-3p, hsa-let-7e-5p, hsa-miR-92a-3p, hsa-miR-654-5p, hsa-miR-4700-5p, hsa-miR-365a-3p, hsa-miR-4701-3p, hsa-miR-488-3p, hsa-miR-4789-3p, hsa-miR-5089-5p, hsa-miR-4289, hsa-miR-3689b-3p, hsa-miR-5584-3p, hsa-miR-372-5p, hsa-miR-1226-5p, hsa-miR-609, hsa-miR-106a-3p, hsa-miR-1273h-5p, hsa-miR-6766-5p, hsa-miR-324-5p, hsa-miR-7-5p, hsa-miR-548c-5p, hsa-miR-5089-3p,
hsa-miR-1262, hsa-miR-1228-3p, hsa-miR-6818-5p, hsa-miR-3162-3p, hsa-miR-4457, hsa-let-7d-5p, hsa-miR-6848-3p, hsa-miR-378e, hsa-miR-146b-5p, hsa-miR-3936, hsa-miR-212-3p, hsa-miR-4747-5p, hsa-miR-6840-3p, hsa-miR-4768-5p, hsa-miR-6516-5p, hsa-miR-3180-5p, hsa-miR-6888-3p, hsa-miR-5787, hsa-miR-620, hsa-miR-4276, hsa-miR-500b-3p, hsa-miR-4698, hsa-miR-4311, hsa-miR-1-3p, hsa-miR-4478,
hsa-miR-548as-3p, hsa-miR-5009-3p, hsa-miR-195-5p, hsa-miR-1299, hsa-miR-3144-5p, hsa-miR-6752-5p, hsa-miR-4474-5p, hsa-miR-433-5p, hsa-miR-874-3p, hsa-miR-532-3p, hsa-miR-183-5p, hsa-miR-5194, hsa-miR-6747-5p, hsa-let-7f-2-3p, hsa-miR-6858-5p, hsa-miR-550a-3-5p, hsa-miR-4804-3p, hsa-miR-889-3p, hsa-miR-3158-5p, hsa-miR-6734-3p, hsa-miR-4763-5p, hsa-miR-6873-5p, hsa-miR-5009-5p, hsa-miR-187-5p, hsa-miR-432-5p,
hsa-miR-541-5p, hsa-miR-6807-5p, hsa-miR-1908-5p, hsa-miR-1911-3p, hsa-miR-6856-5p, hsa-miR-2681-5p, hsa-miR-450b-5p, hsa-miR-552-5p, hsa-miR-7703, hsa-miR-1298-5p, hsa-miR-519a-3p, hsa-miR-122b-5p, hsa-miR-550b-2-5p, hsa-miR-3167, hsa-miR-3650, hsa-miR-21-5p, hsa-miR-6511a-5p, hsa-miR-8052, hsa-miR-557, hsa-miR-6781-5p, hsa-miR-4441, hsa-miR-221-5p, hsa-miR-4723-5p, hsa-miR-940, hsa-miR-499b-5p,
hsa-miR-1268a, hsa-miR-4782-3p, hsa-miR-6133, hsa-miR-5698, hsa-miR-525-5p, hsa-miR-519e-5p, hsa-miR-1910-3p, hsa-miR-137-3p, hsa-miR-6754-5p, hsa-miR-1228-5p, hsa-miR-548ab, hsa-miR-34a-5p, hsa-miR-365a-5p, hsa-miR-124-3p, hsa-miR-3622a-3p, hsa-let-7i-5p, hsa-miR-6860, hsa-miR-6817-5p, hsa-miR-4302, hsa-miR-302b-3p, hsa-miR-363-3p, hsa-miR-660-3p, hsa-miR-4266, hsa-miR-548aw, hsa-miR-6785-5p,
hsa-miR-320a-3p, hsa-miR-6715b-5p, hsa-miR-132-3p, hsa-miR-221-3p, hsa-miR-105-5p, hsa-miR-33a-3p, hsa-miR-6733-3p, hsa-miR-383-3p, hsa-miR-4423-3p, hsa-miR-3130-5p, hsa-miR-4537, hsa-miR-6795-5p, hsa-miR-921, hsa-miR-1343-5p, hsa-miR-2861, hsa-miR-7111-5p, hsa-miR-548j-5p, hsa-miR-122-5p, hsa-let-7b-5p, hsa-miR-1247-5p, hsa-miR-4326, hsa-miR-576-3p, hsa-miR-8485, hsa-miR-597-3p, hsa-miR-501-5p,
hsa-miR-126-5p, hsa-miR-6849-3p, hsa-miR-664b-3p, hsa-miR-548au-5p, hsa-miR-628-5p, hsa-miR-7109-5p, hsa-miR-138-5p, hsa-miR-3664-5p, hsa-miR-128-2-5p, hsa-miR-4689, hsa-miR-4697-5p, hsa-miR-6894-5p, hsa-miR-25-5p, hsa-miR-6884-5p, hsa-miR-541-3p, hsa-miR-34c-5p, hsa-miR-1323, hsa-miR-4488, hsa-miR-1193, hsa-miR-939-3p, hsa-miR-6780a-5p, hsa-miR-570-3p, hsa-miR-217-5p, hsa-miR-6734-5p, hsa-miR-23a-3p,
hsa-miR-506-3p, hsa-miR-876-5p, hsa-miR-1227-3p, hsa-miR-664b-5p, hsa-miR-3184-5p, hsa-miR-1294, hsa-miR-642a-5p, hsa-miR-658, hsa-miR-4433a-3p, hsa-miR-624-3p, hsa-miR-5010-5p, hsa-miR-4438, hsa-miR-5590-3p, hsa-miR-323b-3p, hsa-miR-4784, hsa-miR-744-5p, hsa-let-7a-2-3p, hsa-miR-26b-5p, hsa-miR-20b-5p, hsa-miR-6746-5p, hsa-miR-4297, hsa-miR-6835-3p, hsa-miR-6882-3p, hsa-miR-93-3p, hsa-miR-3668,
hsa-miR-5087, hsa-miR-6757-3p, hsa-miR-1247-3p, hsa-miR-4468, hsa-miR-135a-5p, hsa-miR-527, hsa-miR-1180-5p, hsa-miR-7110-3p, hsa-miR-511-5p, hsa-miR-4691-3p, hsa-miR-761, hsa-miR-605-5p, hsa-miR-3615, hsa-miR-4430, hsa-miR-520g-3p, hsa-miR-181c-5p, hsa-miR-6794-5p, hsa-miR-378i, hsa-miR-548ar-5p, hsa-miR-6735-5p, hsa-miR-6780b-5p, hsa-miR-6875-5p, hsa-miR-4287, hsa-miR-449b-5p, hsa-miR-4659b-3p,
hsa-miR-3179, hsa-miR-633, hsa-miR-2276-5p, hsa-miR-6501-5p, hsa-miR-1272, hsa-miR-216b-3p, hsa-miR-517-5p, hsa-miR-3178, hsa-miR-6727-3p, hsa-miR-4781-3p, hsa-miR-203a-5p, hsa-miR-627-5p, hsa-miR-616-3p, hsa-miR-627-3p, hsa-miR-373-5p, hsa-miR-676-5p, hsa-miR-6858-3p, hsa-miR-450a-1-3p, hsa-miR-549a-3p, hsa-miR-597-5p, hsa-miR-7845-5p, hsa-miR-6882-5p, hsa-miR-7114-3p, hsa-miR-22-3p, hsa-miR-27b-3p,
hsa-miR-6795-3p, hsa-miR-5688, hsa-miR-3173-5p, hsa-miR-26a-1-3p, hsa-miR-512-5p, hsa-miR-192-5p, hsa-miR-301a-3p, hsa-miR-4676-5p, hsa-miR-199a-5p, hsa-miR-3120-5p, hsa-miR-744-3p, hsa-miR-885-5p, hsa-miR-432-3p, hsa-miR-890, hsa-miR-148a-3p, hsa-miR-873-3p, hsa-miR-559, hsa-miR-6780a-3p, hsa-miR-7155-3p, hsa-miR-4690-5p, hsa-miR-181a-5p, hsa-miR-520d-5p, hsa-miR-6775-3p, hsa-miR-548ap-5p, hsa-miR-6729-5p,
hsa-miR-136-5p, hsa-miR-6885-5p, hsa-miR-4267, hsa-miR-615-3p, hsa-miR-6749-3p, hsa-miR-548h-3p, hsa-miR-326, hsa-miR-7111-3p, hsa-miR-495-5p, hsa-miR-6131, hsa-miR-4676-3p, hsa-miR-4270, hsa-miR-186-5p, hsa-miR-650, hsa-miR-4273, hsa-miR-371b-3p, hsa-miR-544b, hsa-miR-6782-5p, hsa-miR-1321, hsa-miR-3185, hsa-miR-1908-3p, hsa-miR-3978, hsa-miR-7151-5p, hsa-miR-3938, hsa-miR-6883-5p,
hsa-miR-6803-5p, hsa-miR-423-5p, hsa-miR-675-5p, hsa-miR-3613-3p, hsa-miR-371a-5p, hsa-miR-584-5p, hsa-miR-6753-5p, hsa-miR-6878-5p, hsa-miR-30c-5p, hsa-miR-548ap-3p, hsa-miR-372-3p, hsa-miR-877-3p, hsa-miR-519d-5p, hsa-miR-625-5p, hsa-miR-140-3p, hsa-miR-410-3p, hsa-miR-181d-5p, hsa-miR-297, hsa-miR-6747-3p, hsa-miR-5581-5p, hsa-miR-1825, hsa-miR-548c-3p, hsa-miR-665, hsa-miR-6810-5p, hsa-miR-4650-5p,
hsa-miR-34c-3p, hsa-miR-429, hsa-miR-4484, hsa-miR-155-3p, hsa-miR-6514-3p, hsa-miR-4769-3p, hsa-miR-5587-5p, hsa-miR-4693-5p, hsa-miR-892c-3p, hsa-miR-6768-3p, hsa-miR-7704, hsa-miR-4291, hsa-miR-6895-3p, hsa-miR-3926, hsa-miR-6732-3p, hsa-miR-145-5p, hsa-miR-130a-3p, hsa-miR-1295b-5p, hsa-miR-3689d, hsa-miR-30e-5p, hsa-miR-6800-3p, hsa-miR-6801-3p, hsa-miR-1283, hsa-miR-19b-3p, hsa-miR-7-1-3p,
hsa-miR-367-3p, hsa-miR-3155a, hsa-miR-6763-5p, hsa-miR-219b-3p, hsa-miR-5682, hsa-miR-144-3p, hsa-miR-323a-3p, hsa-miR-4643, hsa-miR-4709-5p, hsa-miR-1470, hsa-miR-500a-5p, hsa-miR-369-3p, hsa-miR-548i, hsa-miR-543, hsa-miR-4504, hsa-miR-17-5p, hsa-miR-548ak, hsa-miR-3929, hsa-miR-329-3p, hsa-miR-544a, hsa-miR-346, hsa-miR-548o-3p, hsa-miR-556-3p, hsa-miR-375-3p, hsa-miR-579-3p,
hsa-miR-124-5p, hsa-miR-1471, hsa-miR-4476, hsa-miR-452-5p, hsa-miR-7159-5p, hsa-miR-548n, hsa-miR-30d-5p, hsa-miR-206, hsa-miR-770-5p, hsa-miR-548aj-5p, hsa-miR-574-5p, hsa-miR-4760-3p, hsa-miR-3189-5p, hsa-miR-874-5p, hsa-miR-320d, hsa-miR-616-5p, hsa-miR-378h, hsa-miR-6889-5p, hsa-miR-7108-5p, hsa-miR-548bb-3p, hsa-miR-6132, hsa-miR-4762-5p, hsa-miR-6738-5p, hsa-miR-30b-5p, hsa-let-7g-5p,
hsa-miR-548aq-5p, hsa-miR-6504-3p, hsa-miR-939-5p, hsa-miR-4705, hsa-miR-1207-5p, hsa-miR-6832-3p, hsa-miR-3529-3p, hsa-miR-4723-3p, hsa-miR-3619-3p, hsa-miR-6819-5p, hsa-miR-3672, hsa-miR-378a-5p, hsa-miR-4533, hsa-miR-6787-3p, hsa-miR-330-5p, hsa-miR-2467-3p, hsa-miR-103a-3p, hsa-miR-8058, hsa-miR-4651, hsa-miR-361-5p, hsa-miR-4328, hsa-miR-508-5p, hsa-miR-4745-5p, hsa-miR-6843-3p, hsa-miR-93-5p,
hsa-miR-1183, hsa-miR-299-5p, hsa-miR-302f, hsa-miR-6756-5p, hsa-miR-150-3p, hsa-miR-4793-3p, hsa-miR-6809-3p, hsa-miR-30c-2-3p, hsa-miR-30c-1-3p, hsa-miR-196b-3p, hsa-miR-548aj-3p, hsa-miR-6824-3p, hsa-miR-4525, hsa-miR-490-5p, hsa-let-7g-3p, hsa-miR-8072, hsa-miR-7977, hsa-miR-128-1-5p, hsa-miR-100-3p, hsa-miR-6769b-3p, hsa-miR-5011-5p, hsa-miR-3689a-3p, hsa-miR-3190-5p, hsa-miR-3194-3p, hsa-miR-548x-3p,
hsa-miR-19a-3p, hsa-miR-877-5p, hsa-miR-4706, hsa-miR-6817-3p, hsa-miR-379-5p, hsa-miR-7855-5p, hsa-miR-1914-3p, hsa-miR-4632-5p, hsa-miR-3915, hsa-miR-141-3p, hsa-miR-3141, hsa-miR-6748-3p, hsa-miR-607, hsa-miR-6887-3p, hsa-miR-211-5p, hsa-miR-6777-5p, hsa-miR-6079, hsa-miR-1278, hsa-miR-520c-3p, hsa-miR-450a-5p, hsa-miR-548y, hsa-miR-6816-5p, hsa-miR-590-5p, hsa-miR-335-5p, hsa-miR-4649-5p,
hsa-miR-302d-5p, hsa-miR-1234-3p, hsa-miR-4469, hsa-miR-1271-3p, hsa-miR-17-3p, hsa-miR-5581-3p, hsa-miR-155-5p, hsa-miR-215-5p, hsa-miR-324-3p, hsa-miR-497-5p, hsa-miR-4781-5p, hsa-miR-6760-3p, hsa-miR-548am-3p, hsa-miR-196b-5p, hsa-miR-942-3p, hsa-miR-548x-5p, hsa-let-7a-5p, hsa-miR-5693, hsa-miR-6760-5p, hsa-miR-4756-3p, hsa-miR-3149, hsa-miR-106a-5p, hsa-miR-1286, hsa-miR-5683, hsa-miR-526b-5p,
hsa-miR-106b-5p, hsa-miR-6786-5p, hsa-miR-1251-3p, hsa-miR-142-5p, hsa-miR-337-3p, hsa-miR-193a-3p, hsa-miR-223-3p, hsa-miR-548b-3p, hsa-miR-204-5p, hsa-miR-6851-3p, hsa-miR-25-3p, hsa-miR-500a-3p, hsa-miR-637, hsa-miR-628-3p, hsa-miR-1296-3p, hsa-miR-6821-3p, hsa-miR-5583-3p, hsa-miR-6821-5p, hsa-miR-518c-5p, hsa-miR-192-3p, hsa-miR-4716-5p, hsa-miR-1252-5p, hsa-miR-6799-3p, hsa-miR-30a-5p, hsa-miR-495-3p,
hsa-miR-8089, hsa-miR-6762-3p, hsa-miR-32-5p, hsa-miR-486-3p, hsa-miR-4522, hsa-miR-6787-5p, hsa-miR-3910, hsa-miR-3928-3p, hsa-miR-198, hsa-miR-2113, hsa-miR-3666, hsa-miR-7154-5p, hsa-miR-766-5p, hsa-miR-632, hsa-miR-20a-5p, hsa-miR-5692c, hsa-miR-4481, hsa-let-7c-3p, hsa-miR-548at-5p, hsa-miR-663b, hsa-miR-28-3p, hsa-miR-548e-5p, hsa-miR-4295, hsa-miR-593-3p, hsa-miR-4257,
hsa-miR-15b-3p, hsa-miR-4733-5p, hsa-miR-5701, hsa-miR-382-3p, hsa-miR-1298-3p, hsa-miR-3609, hsa-miR-4286, hsa-miR-504-5p, hsa-miR-5196-3p, hsa-miR-7847-3p, hsa-miR-1912-3p, hsa-miR-10a-5p, hsa-miR-6738-3p, hsa-miR-887-5p, hsa-miR-4645-5p, hsa-miR-520h, hsa-miR-5699-3p, hsa-miR-4269, hsa-miR-660-5p, hsa-miR-935, hsa-miR-4662a-5p, hsa-miR-340-5p, hsa-miR-6736-5p, hsa-miR-6826-3p, hsa-miR-515-5p,
hsa-miR-3180-3p, hsa-miR-4685-3p, hsa-miR-6134, hsa-miR-548d-5p, hsa-miR-663a, hsa-miR-548aa, hsa-miR-6739-3p, hsa-miR-2682-3p, hsa-miR-4259, hsa-miR-4490, hsa-miR-7113-5p, hsa-miR-4639-5p, hsa-miR-564, hsa-miR-135b-5p, hsa-miR-6888-5p, hsa-miR-4687-5p, hsa-miR-6070, hsa-miR-6771-3p, hsa-miR-181a-2-3p, hsa-miR-8073, hsa-miR-147b-3p, hsa-miR-1913, hsa-miR-6165, hsa-miR-3612, hsa-miR-4667-5p,
hsa-miR-491-5p, hsa-miR-711, hsa-miR-2682-5p, hsa-miR-4795-3p, hsa-miR-218-5p, hsa-miR-661, hsa-miR-4448, hsa-miR-370-3p, hsa-miR-922, hsa-miR-146a-5p, hsa-miR-6880-5p, hsa-miR-3065-5p, hsa-miR-519b-3p, hsa-miR-6835-5p, hsa-miR-6893-5p, hsa-miR-30d-3p, hsa-miR-6499-3p, hsa-miR-4725-3p, hsa-miR-6751-5p, hsa-miR-23a-5p, hsa-miR-655-3p, hsa-miR-4756-5p, hsa-miR-3606-3p, hsa-miR-636, hsa-miR-548aq-3p,
hsa-miR-4670-5p, hsa-miR-2115-5p, hsa-miR-548j-3p, hsa-miR-8060, hsa-miR-142-3p, hsa-miR-6792-3p, hsa-miR-585-3p, hsa-miR-1229-3p, hsa-miR-6806-3p, hsa-miR-6770-5p, hsa-miR-6742-3p, hsa-miR-190a-3p, hsa-miR-4655-3p, hsa-miR-4778-3p, hsa-miR-340-3p, hsa-miR-138-2-3p, hsa-miR-4739, hsa-miR-6130, hsa-miR-4731-3p, hsa-miR-4649-3p, hsa-miR-631, hsa-miR-150-5p, hsa-miR-640, hsa-miR-4753-3p, hsa-miR-6758-3p,
hsa-miR-153-3p, hsa-miR-519d-3p, hsa-miR-1322, hsa-miR-5047, hsa-miR-186-3p, hsa-miR-1292-3p, hsa-miR-7156-5p, hsa-miR-548f-5p, hsa-miR-4779, hsa-miR-30e-3p, hsa-miR-371b-5p, hsa-miR-575, hsa-miR-548s, hsa-miR-548ac, hsa-miR-4262, hsa-miR-4467, hsa-miR-6857-5p, hsa-miR-4713-5p, hsa-miR-181b-5p, hsa-miR-6856-3p, hsa-miR-200b-3p, hsa-miR-548t-3p, hsa-miR-378a-3p, hsa-miR-6776-5p, hsa-miR-185-5p,
hsa-miR-6774-5p, hsa-miR-1285-3p, hsa-miR-3135b, hsa-miR-571, hsa-miR-3679-3p, hsa-miR-6892-3p, hsa-miR-3153, hsa-miR-4284, hsa-miR-3169, hsa-miR-548ae-3p, hsa-miR-548w, hsa-miR-6832-5p, hsa-miR-377-3p, hsa-miR-374a-3p, hsa-miR-5589-3p, hsa-miR-3159, hsa-miR-548ax, hsa-miR-5684, hsa-miR-6880-3p, hsa-miR-6818-3p, hsa-miR-127-3p, hsa-miR-6854-5p, hsa-miR-3126-5p, hsa-miR-378b, hsa-miR-4684-5p,
hsa-miR-548as-5p, hsa-miR-6129, hsa-miR-548l, hsa-miR-28-5p, hsa-miR-1305, hsa-miR-3196, hsa-miR-302c-3p, hsa-miR-551b-5p, hsa-miR-2277-5p, hsa-miR-708-3p, hsa-let-7f-5p, hsa-miR-4638-3p, hsa-miR-152-5p, hsa-miR-34b-5p, hsa-miR-29c-3p, hsa-miR-433-3p, hsa-miR-6086, hsa-miR-3681-3p, hsa-miR-1185-1-3p, hsa-miR-205-5p, hsa-miR-23b-3p, hsa-miR-6847-5p, hsa-miR-3681-5p, hsa-miR-6731-5p, hsa-miR-526b-3p,
hsa-miR-6789-3p, hsa-miR-3692-3p, hsa-miR-635, hsa-miR-875-3p, hsa-miR-181d-3p, hsa-miR-2392, hsa-miR-200a-3p, hsa-miR-493-5p, hsa-miR-6127, hsa-miR-558, hsa-miR-6827-3p, hsa-miR-8075, hsa-miR-4796-3p, hsa-miR-655-5p, hsa-miR-6512-3p, hsa-miR-7106-5p, hsa-miR-4511, hsa-miR-7162-3p, hsa-miR-4282, hsa-miR-548g-5p, hsa-miR-5582-5p, hsa-miR-3199, hsa-miR-619-3p, hsa-miR-7843-5p, hsa-miR-646,
hsa-miR-484, hsa-miR-29b-3p, hsa-miR-33b-5p, hsa-miR-1914-5p, hsa-miR-1224-5p, hsa-miR-302c-5p, hsa-miR-30a-3p, hsa-miR-7-2-3p, hsa-miR-3150b-3p, hsa-miR-1304-3p, hsa-miR-6788-5p, hsa-miR-3163, hsa-miR-3164, hsa-miR-548o-5p, hsa-miR-7110-5p, hsa-miR-1288-5p, hsa-miR-4458, hsa-miR-6851-5p, hsa-miR-4450, hsa-miR-320b, hsa-miR-4724-5p, hsa-miR-7844-5p, hsa-miR-4751, hsa-miR-3162-5p, hsa-miR-4797-3p,
hsa-miR-149-3p, hsa-miR-615-5p, hsa-miR-6848-5p, hsa-miR-18a-3p, hsa-miR-3160-3p, hsa-miR-548av-5p, hsa-miR-6879-5p, hsa-miR-4731-5p, hsa-miR-651-3p, hsa-miR-143-5p, hsa-miR-4695-5p, hsa-miR-421, hsa-miR-653-5p, hsa-miR-202-3p, hsa-miR-671-5p, hsa-miR-3646, hsa-miR-125a-5p, hsa-miR-548ah-3p, hsa-miR-200c-5p, hsa-miR-425-5p, hsa-miR-6845-3p, hsa-miR-3689c, hsa-miR-5193, hsa-miR-454-3p, hsa-miR-6853-3p,
hsa-miR-301a-5p, hsa-miR-3140-3p, hsa-miR-7160-5p, hsa-miR-885-3p, hsa-miR-6891-5p, hsa-miR-1249-5p, hsa-miR-4480, hsa-miR-548ad-5p, hsa-miR-338-5p, hsa-miR-128-3p, hsa-miR-196a-5p, hsa-miR-6876-5p, hsa-miR-503-5p, hsa-miR-548ao-5p, hsa-miR-548b-5p, hsa-miR-203b-3p, hsa-miR-125b-5p, hsa-miR-6771-5p, hsa-miR-6781-3p, hsa-miR-139-5p, hsa-miR-412-3p, hsa-miR-548an, hsa-miR-6804-5p, hsa-miR-6820-5p, hsa-miR-1181,
hsa-miR-3136-3p, hsa-miR-548at-3p, hsa-miR-5681a, hsa-miR-4783-5p, hsa-miR-377-5p, hsa-miR-3175, hsa-miR-374c-5p, hsa-miR-6507-5p, hsa-miR-10b-5p, hsa-miR-122b-3p, hsa-miR-3171, hsa-miR-4472, hsa-miR-193b-3p, hsa-miR-15b-5p, hsa-miR-6073, hsa-miR-422a, hsa-miR-339-5p, hsa-miR-767-5p, hsa-miR-6846-5p, hsa-miR-3152-3p, hsa-miR-4271, hsa-miR-1200, hsa-miR-3190-3p, hsa-miR-423-3p, hsa-miR-4433b-3p,
hsa-miR-5571-5p, hsa-miR-4524a-5p, hsa-miR-466, hsa-miR-7158-5p, hsa-miR-6074, hsa-miR-4264, hsa-miR-507, hsa-miR-130b-5p, hsa-miR-4767, hsa-miR-4683, hsa-miR-504-3p, hsa-miR-3200-5p, hsa-miR-520a-5p, hsa-miR-3173-3p, hsa-miR-5586-3p, hsa-miR-1185-2-3p, hsa-miR-4789-5p, hsa-miR-3150a-3p, hsa-miR-4728-5p, hsa-miR-3606-5p, hsa-miR-6739-5p, hsa-miR-134-5p, hsa-miR-4486, hsa-miR-6875-3p, hsa-miR-4254,
hsa-miR-6884-3p, hsa-miR-3924, hsa-miR-1237-5p, hsa-miR-362-3p, hsa-miR-194-3p, hsa-miR-6805-3p, hsa-miR-4665-5p, hsa-miR-6742-5p, hsa-miR-6801-5p, hsa-miR-6736-3p, hsa-miR-4774-5p, hsa-miR-365b-3p, hsa-miR-3122, hsa-miR-6837-5p, hsa-miR-4446-5p, hsa-miR-548t-5p, hsa-miR-4252, hsa-miR-608, hsa-miR-5692b, hsa-miR-4644, hsa-miR-3662, hsa-miR-101-3p, hsa-miR-7852-3p, hsa-miR-4755-3p, hsa-miR-3714,
hsa-miR-3940-3p, hsa-miR-7113-3p, hsa-miR-3690, hsa-miR-5191, hsa-miR-199a-3p, hsa-miR-30b-3p, hsa-miR-6779-5p, hsa-miR-3960, hsa-miR-4517, hsa-miR-6830-3p, hsa-miR-4732-5p, hsa-miR-6887-5p, hsa-miR-4639-3p, hsa-miR-4710, hsa-miR-451b, hsa-miR-4305, hsa-miR-4324, hsa-miR-365b-5p, hsa-miR-1178-3p, hsa-miR-9-5p, hsa-miR-92a-2-5p, hsa-miR-335-3p, hsa-miR-4743-5p, hsa-miR-6128, hsa-miR-101-5p,
hsa-miR-302d-3p, hsa-miR-4750-5p, hsa-miR-129-5p, hsa-miR-4749-5p, hsa-miR-1303, hsa-miR-4524b-5p, hsa-miR-5696, hsa-miR-1277-5p, hsa-miR-4423-5p, hsa-miR-29a-5p, hsa-miR-6722-3p, hsa-miR-7158-3p, hsa-miR-378c, hsa-miR-4720-3p, hsa-miR-664a-3p, hsa-miR-6870-5p, hsa-miR-6834-5p, hsa-miR-8054, hsa-miR-548d-3p, hsa-miR-8085, hsa-miR-4505, hsa-miR-1197, hsa-miR-1258, hsa-miR-4659a-3p, hsa-miR-378f,
hsa-miR-3659, hsa-miR-548am-5p, hsa-miR-3919, hsa-miR-216a-3p, hsa-miR-4290, hsa-miR-5003-3p, hsa-miR-6842-5p, hsa-miR-3143, hsa-miR-5695, hsa-miR-513c-3p, hsa-miR-4677-5p, hsa-miR-6808-5p, hsa-miR-4510, hsa-miR-595, hsa-miR-196a-3p, hsa-miR-3913-5p, hsa-miR-449b-3p, hsa-miR-4727-3p, hsa-miR-331-3p, hsa-miR-4272, hsa-miR-4716-3p, hsa-miR-4475, hsa-miR-125a-3p, hsa-miR-449a, hsa-miR-5004-5p,
hsa-miR-603, hsa-miR-574-3p, hsa-miR-5196-5p, hsa-miR-4428, hsa-miR-4515, hsa-miR-3116, hsa-miR-4722-5p, hsa-miR-1909-3p, hsa-miR-203a-3p, hsa-miR-296-3p, hsa-miR-6783-5p, hsa-miR-3941, hsa-miR-3925-3p, hsa-miR-1301-3p, hsa-miR-1199-3p, hsa-miR-6890-3p, hsa-miR-4685-5p, hsa-miR-4793-5p, hsa-miR-4770, hsa-miR-4325, hsa-miR-3678-3p, hsa-miR-3202, hsa-miR-125b-1-3p, hsa-miR-216a-5p, hsa-miR-3183,
hsa-miR-4632-3p, hsa-miR-3191-5p, hsa-miR-592, hsa-miR-18a-5p, hsa-miR-4487, hsa-miR-214-3p, hsa-miR-34a-3p, hsa-miR-6509-3p, hsa-miR-630, hsa-miR-1289, hsa-miR-1468-3p, hsa-let-7c-5p, hsa-miR-3124-3p, hsa-miR-1226-3p, hsa-miR-6872-3p, hsa-miR-8063, hsa-miR-373-3p, hsa-miR-2355-5p, hsa-miR-6810-3p, hsa-miR-6894-3p, hsa-miR-3157-5p, hsa-miR-4524b-3p, hsa-miR-6755-5p, hsa-miR-4729, hsa-miR-4482-5p,
hsa-miR-485-5p, hsa-miR-4288, hsa-miR-3940-5p, hsa-miR-98-5p, hsa-miR-6864-3p, hsa-miR-424-5p, hsa-miR-96-5p, hsa-miR-4738-3p, hsa-miR-6825-5p, hsa-miR-199b-5p, hsa-miR-3671, hsa-miR-7161-5p, hsa-miR-548k, hsa-miR-23b-5p, hsa-miR-873-5p, hsa-miR-548h-5p, hsa-miR-587, hsa-miR-223-5p, hsa-miR-455-3p, hsa-miR-6513-5p, hsa-miR-4801, hsa-miR-8084, hsa-miR-26b-3p, hsa-miR-6770-3p, hsa-miR-4443,
hsa-miR-3187-5p, hsa-miR-6890-5p, hsa-miR-513a-3p, hsa-miR-8083, hsa-miR-3664-3p, hsa-miR-4313, hsa-miR-6758-5p, hsa-miR-182-3p, hsa-miR-1976, hsa-miR-147a, hsa-miR-3148, hsa-miR-4421, hsa-miR-4507, hsa-miR-6803-3p, hsa-miR-29a-3p, hsa-miR-4668-3p, hsa-miR-410-5p, hsa-miR-133b, hsa-miR-26a-5p, hsa-miR-6849-5p, hsa-miR-483-3p, hsa-miR-6871-3p, hsa-miR-524-5p, hsa-miR-130b-3p, hsa-miR-520a-3p,
hsa-miR-210-3p, hsa-miR-4641, hsa-miR-4772-3p, hsa-miR-103a-2-5p, hsa-miR-6839-3p, hsa-miR-216b-5p, hsa-miR-6873-3p, hsa-miR-6814-5p, hsa-miR-656-3p, hsa-miR-3680-3p, hsa-miR-3663-5p, hsa-miR-548z, hsa-miR-505-3p, hsa-miR-7151-3p, hsa-miR-7109-3p, hsa-miR-302b-5p, hsa-miR-212-5p, hsa-miR-193a-5p, hsa-miR-6790-3p, hsa-miR-924, hsa-miR-550a-3p, hsa-miR-301b-3p, hsa-miR-106b-3p, hsa-miR-3074-5p, hsa-miR-92b-3p,
hsa-miR-16-5p, hsa-miR-548ah-5p, hsa-miR-1253, hsa-miR-100-5p, hsa-miR-6867-3p, hsa-miR-769-5p, hsa-miR-378d, hsa-miR-342-3p, hsa-miR-3942-3p, hsa-miR-548ay-3p, hsa-miR-5692a, hsa-miR-4447, hsa-miR-552-3p, hsa-miR-3155b, hsa-miR-6720-5p, hsa-miR-153-5p, hsa-miR-567, hsa-miR-135b-3p, hsa-miR-513b-5p, hsa-miR-3691-3p, hsa-miR-5001-3p, hsa-miR-200c-3p, hsa-miR-4306, hsa-miR-5691, hsa-miR-612,
hsa-miR-34b-3p, hsa-miR-519c-3p, hsa-miR-6737-5p, hsa-miR-510-5p, hsa-miR-7155-5p, hsa-miR-4460, hsa-miR-6833-3p, hsa-miR-3189-3p, hsa-miR-765, hsa-miR-670-3p, hsa-miR-187-3p, hsa-miR-4316, hsa-miR-498-5p, hsa-miR-6715a-3p, hsa-miR-4719, hsa-miR-6806-5p, hsa-miR-6786-3p, hsa-miR-6869-3p, hsa-miR-1233-3p, hsa-miR-550b-3p
